AZD4547
Homo sapiens, DSigDB

Evidence: kinase inhibitor profiling, LINCS panel

Targets (128):
- AAK1 (AP2 associated kinase 1): 14.0% of control activity at 10uM
- ABL1 (ABL proto-oncogene 1, non-receptor tyrosine kinase): 2.3% of control activity at 10uM; 1.4% of control activity at 10uM; 8.2% of control activity at 10uM; 0.0% of control activity at 10uM
- ABL2 (ABL proto-oncogene 2, non-receptor tyrosine kinase): 13.0% of control activity at 10uM
- ALK (ALK receptor tyrosine kinase): 8.6% of control activity at 10uM; 0.0% of control activity at 10uM; 2.0% of control activity at 10uM
- AURKA (aurora kinase A): 0.1% of control activity at 10uM
- AURKB (aurora kinase B): 0.4% of control activity at 10uM
- AURKC (aurora kinase C): 1.8% of control activity at 10uM
- AXL (AXL receptor tyrosine kinase): 0.7% of control activity at 10uM
- BLK (BLK proto-oncogene, Src family tyrosine kinase): 3.8% of control activity at 10uM
- BMP2K (BMP2 inducible kinase): 7.8% of control activity at 10uM
- BMPR1B (bone morphogenetic protein receptor type 1B): 15.0% of control activity at 10uM
- CAMK1D (calcium/calmodulin dependent protein kinase ID): 0.4% of control activity at 10uM
- CAMK2A (calcium/calmodulin dependent protein kinase II alpha): 13.0% of control activity at 10uM
- CAMK2B (calcium/calmodulin dependent protein kinase II beta): 15.0% of control activity at 10uM
- CAMKK1 (calcium/calmodulin dependent protein kinase kinase 1): 2.0% of control activity at 10uM
- CAMKK2 (calcium/calmodulin dependent protein kinase kinase 2): 2.6% of control activity at 10uM
- CDK16 (cyclin dependent kinase 16): 11.0% of control activity at 10uM
- CDK18 (cyclin dependent kinase 18): 12.0% of control activity at 10uM
- CDK4 (cyclin dependent kinase 4): 11.0% of control activity at 10uM; 1.8% of control activity at 10uM
- CDK7 (cyclin dependent kinase 7): 11.0% of control activity at 10uM
- CDKL2 (cyclin dependent kinase like 2): 0.2% of control activity at 10uM
- CHEK1 (checkpoint kinase 1): 1.2% of control activity at 10uM
- CLK1 (CDC like kinase 1): 2.0% of control activity at 10uM
- CLK2 (CDC like kinase 2): 1.5% of control activity at 10uM
- CLK4 (CDC like kinase 4): 7.6% of control activity at 10uM
- CSF1R (colony stimulating factor 1 receptor): 0.1% of control activity at 10uM; 0.0% of control activity at 10uM
- DAPK3 (death associated protein kinase 3): 13.0% of control activity at 10uM
- DCLK1 (doublecortin like kinase 1): 2.0% of control activity at 10uM
- DCLK2 (doublecortin like kinase 2): 0.8% of control activity at 10uM
- DCLK3 (doublecortin like kinase 3): 0.2% of control activity at 10uM
- DDR1 (discoidin domain receptor tyrosine kinase 1): 0.1% of control activity at 10uM
- DDR2 (discoidin domain receptor tyrosine kinase 2): 0.0% of control activity at 10uM
- EIF2AK1 (eukaryotic translation initiation factor 2 alpha kinase 1): 2.6% of control activity at 10uM
- EIF2AK4 (eukaryotic translation initiation factor 2 alpha kinase 4): 2.0% of control activity at 10uM
- EPHB6 (EPH receptor B6): 2.2% of control activity at 10uM
- FES (FES proto-oncogene, tyrosine kinase): 8.6% of control activity at 10uM
- FGFR1 (fibroblast growth factor receptor 1): 0.0% of control activity at 10uM
- FGFR2 (fibroblast growth factor receptor 2): 1.1% of control activity at 10uM
- FGFR3 (fibroblast growth factor receptor 3): 0.3% of control activity at 10uM; 0.0% of control activity at 10uM
- FGFR4 (fibroblast growth factor receptor 4): 0.2% of control activity at 10uM
- FGR (FGR proto-oncogene, Src family tyrosine kinase): 11.0% of control activity at 10uM
- FLT1 (fms related receptor tyrosine kinase 1): 0.1% of control activity at 10uM
- FLT3 (fms related receptor tyrosine kinase 3): 0.4% of control activity at 10uM; 7.9% of control activity at 10uM; 0.0% of control activity at 10uM; 0.1% of control activity at 10uM
- FLT4 (fms related receptor tyrosine kinase 4): 0.6% of control activity at 10uM
- FRK (fyn related Src family tyrosine kinase): 13.0% of control activity at 10uM
- FYN (FYN proto-oncogene, Src family tyrosine kinase): 9.6% of control activity at 10uM
- HCK (HCK proto-oncogene, Src family tyrosine kinase): 7.8% of control activity at 10uM
- IGF1R (insulin like growth factor 1 receptor): 2.6% of control activity at 10uM
- INSR (insulin receptor): 2.0% of control activity at 10uM
- INSRR (insulin receptor related receptor): 0.2% of control activity at 10uM
- JAK2 (Janus kinase 2): 0.9% of control activity at 10uM
- JAK3 (Janus kinase 3): 0.0% of control activity at 10uM
- KDR (kinase insert domain receptor): 0.0% of control activity at 10uM
- KIT (KIT proto-oncogene, receptor tyrosine kinase): 0.1% of control activity at 10uM; 0.0% of control activity at 10uM; 0.2% of control activity at 10uM; 2.8% of control activity at 10uM
- LCK (LCK proto-oncogene, Src family tyrosine kinase): 3.0% of control activity at 10uM
- MAP2K2 (mitogen-activated protein kinase kinase 2): 8.5% of control activity at 10uM
- MAP2K5 (mitogen-activated protein kinase kinase 5): 1.4% of control activity at 10uM
- MAP3K10 (mitogen-activated protein kinase kinase kinase 10): 14.0% of control activity at 10uM
- MAP3K11 (mitogen-activated protein kinase kinase kinase 11): 7.4% of control activity at 10uM
- MAP3K19 (mitogen-activated protein kinase kinase kinase 19): 0.0% of control activity at 10uM
- MAP3K2 (mitogen-activated protein kinase kinase kinase 2): 0.1% of control activity at 10uM
- MAP3K20 (mitogen-activated protein kinase kinase kinase 20): 2.8% of control activity at 10uM
- MAP3K3 (mitogen-activated protein kinase kinase kinase 3): 0.3% of control activity at 10uM
- MAP3K7 (mitogen-activated protein kinase kinase kinase 7): 9.0% of control activity at 10uM
- MAP3K9 (mitogen-activated protein kinase kinase kinase 9): 10.0% of control activity at 10uM
- MAP4K2 (mitogen-activated protein kinase kinase kinase kinase 2): 0.2% of control activity at 10uM
- MAP4K3 (mitogen-activated protein kinase kinase kinase kinase 3): 2.0% of control activity at 10uM
- MAP4K4 (mitogen-activated protein kinase kinase kinase kinase 4): 1.1% of control activity at 10uM
- MAP4K5 (mitogen-activated protein kinase kinase kinase kinase 5): 0.5% of control activity at 10uM
- MARK1 (microtubule affinity regulating kinase 1): 15.0% of control activity at 10uM
- MARK2 (microtubule affinity regulating kinase 2): 2.8% of control activity at 10uM
- MARK3 (microtubule affinity regulating kinase 3): 1.2% of control activity at 10uM
- MARK4 (microtubule affinity regulating kinase 4): 7.2% of control activity at 10uM
- MELK (maternal embryonic leucine zipper kinase): 6.7% of control activity at 10uM
- MERTK (MER proto-oncogene, tyrosine kinase): 3.6% of control activity at 10uM
- MINK1 (misshapen like kinase 1): 2.0% of control activity at 10uM
- MUSK (muscle associated receptor tyrosine kinase): 8.3% of control activity at 10uM
- MYLK (myosin light chain kinase): 3.9% of control activity at 10uM
- MYLK2 (myosin light chain kinase 2): 6.0% of control activity at 10uM
- NEK2 (NIMA related kinase 2): 5.0% of control activity at 10uM
- NTRK1 (neurotrophic receptor tyrosine kinase 1): 0.1% of control activity at 10uM
- NTRK2 (neurotrophic receptor tyrosine kinase 2): 0.1% of control activity at 10uM
- NTRK3 (neurotrophic receptor tyrosine kinase 3): 0.1% of control activity at 10uM
- NUAK1 (NUAK family kinase 1): 2.8% of control activity at 10uM
- NUAK2 (NUAK family kinase 2): 0.4% of control activity at 10uM
- PAK5 (p21 (RAC1) activated kinase 5): 4.1% of control activity at 10uM
- PDGFRA (platelet derived growth factor receptor alpha): 2.7% of control activity at 10uM
- PDGFRB (platelet derived growth factor receptor beta): 0.0% of control activity at 10uM
- PHKG1 (phosphorylase kinase catalytic subunit gamma 1): 11.0% of control activity at 10uM
- PHKG2 (phosphorylase kinase catalytic subunit gamma 2): 1.2% of control activity at 10uM
- PLK4 (polo like kinase 4): 5.2% of control activity at 10uM
- PRKAA2 (protein kinase AMP-activated catalytic subunit alpha 2): 12.0% of control activity at 10uM
- RET (ret proto-oncogene): 0.1% of control activity at 10uM; 0.3% of control activity at 10uM; 0.0% of control activity at 10uM
- RIOK1 (RIO kinase 1): 14.0% of control activity at 10uM
- RIPK1 (receptor interacting serine/threonine kinase 1): 0.0% of control activity at 10uM
- RIPK2 (receptor interacting serine/threonine kinase 2): 14.0% of control activity at 10uM
- RPS6KA3 (ribosomal protein S6 kinase A3): 15.0% of control activity at 10uM
- SIK1 (salt inducible kinase 1): 8.4% of control activity at 10uM
- SIK2 (salt inducible kinase 2): 15.0% of control activity at 10uM
- SLK (STE20 like kinase): 0.2% of control activity at 10uM
- SRC (SRC proto-oncogene, non-receptor tyrosine kinase): 2.8% of control activity at 10uM
- SRPK1 (SRSF protein kinase 1): 12.0% of control activity at 10uM
- STK10 (serine/threonine kinase 10): 0.0% of control activity at 10uM
- STK16 (serine/threonine kinase 16): 0.3% of control activity at 10uM
- STK17A (serine/threonine kinase 17a): 1.8% of control activity at 10uM
- STK24 (serine/threonine kinase 24): 3.6% of control activity at 10uM
- STK25 (serine/threonine kinase 25): 4.3% of control activity at 10uM
- STK26 (serine/threonine kinase 26): 1.8% of control activity at 10uM
- STK3 (serine/threonine kinase 3): 5.6% of control activity at 10uM
- STK33 (serine/threonine kinase 33): 14.0% of control activity at 10uM
- STK35 (serine/threonine kinase 35): 3.2% of control activity at 10uM
- STK4 (serine/threonine kinase 4): 2.2% of control activity at 10uM
- TAOK1 (TAO kinase 1): 15.0% of control activity at 10uM
- TAOK3 (TAO kinase 3): 5.2% of control activity at 10uM
- TBK1 (TANK binding kinase 1): 8.6% of control activity at 10uM
- TEK (TEK receptor tyrosine kinase): 4.8% of control activity at 10uM
- TGFBR2 (transforming growth factor beta receptor 2): 12.0% of control activity at 10uM
- TIE1 (tyrosine kinase with immunoglobulin like and EGF like domains 1): 0.3% of control activity at 10uM
- TNIK (TRAF2 and NCK interacting kinase): 0.9% of control activity at 10uM
- TNK1 (tyrosine kinase non receptor 1): 12.0% of control activity at 10uM
- TNK2 (tyrosine kinase non receptor 2): 11.0% of control activity at 10uM
- TSSK1B (testis specific serine kinase 1B): 10.0% of control activity at 10uM
- TYK2 (tyrosine kinase 2): 0.2% of control activity at 10uM
- ULK1 (unc-51 like autophagy activating kinase 1): 13.0% of control activity at 10uM
- ULK2 (unc-51 like autophagy activating kinase 2): 1.0% of control activity at 10uM
- WNK1 (WNK lysine deficient protein kinase 1): 8.0% of control activity at 10uM
- WNK3 (WNK lysine deficient protein kinase 3): 0.1% of control activity at 10uM
- ZAP70 (zeta chain of T cell receptor associated protein kinase 70): 7.8% of control activity at 10uM
